Disease: anterior ischemic optic neuropathy
Species: Xenopus laevis
Database: Alliance of Genome Resources disease annotations
Description: Ischemic injury to the OPTIC NERVE which usually affects the OPTIC DISK (optic neuropathy, anterior ischemic) and less frequently the retrobulbar portion of the nerve (optic neuropathy, posterior ischemic). The injury results from occlusion of arterial blood supply which may result from TEMPORAL ARTERITIS; ATHEROSCLEROSIS; COLLAGEN DISEASES; EMBOLISM; DIABETES MELLITUS; and other conditions. The disease primarily occurs in the sixth decade or later and presents with the sudden onset of painless and usually severe monocular visual loss. Anterior ischemic optic neuropathy also features optic disk edema with microhemorrhages. The optic disk appears normal in posterior ischemic optic neuropathy. (Glaser, Neuro-Ophthalmology, 2nd ed, p135)
Identifier: DOID:12010
Synonyms: ischemic optic neuropathies; ischemic optic neuropathy; optic nerve ischemia; posterior ischemic optic neuropathy
Parent terms: is a vascular disease; is a optic nerve disease
Child terms with annotated genes: non-arteritic anterior ischemic optic neuropathy (9)
Evidence codes: IEA electronic annotation

Associated genes (3):
- csf3.L (colony stimulating factor 3 L homeolog): implicated via orthology, IEA based on CSF3 (Hsa)
- csf3.S (colony stimulating factor 3 S homeolog): implicated via orthology, IEA based on CSF3 (Hsa)
- nos3.L (nitric oxide synthase 3 L homeolog): implicated via orthology, IEA based on NOS3 (Hsa)

Further genes annotated to more specific terms (9):
ace.L, crp.2.L, crp.2.S, crp.4.L, crp.L, f5.L, itgb3.L, mthfr.L, mthfr.S
